Relations of Homo sapiens ARMH3 in curated interaction databases, through Pathway Commons

ARMH3 interacts with ATP6V1D (BioGRID) [PMID 35831314]; C3orf18 (BioGRID) [PMID 33961781]; CBL (BioGRID) [PMID 36470425]; EPM2AIP1 (BioGRID) [PMID 35831314]; FASN (BioGRID) [PMID 33961781]; GBF1 (BioGRID) [PMID 31519766]; GYPA (BioGRID) [PMID 33961781]; HNRNPH1 (BioGRID) [PMID 26760575]; MOV10 (BioGRID) [PMID 22658674]; NXF1 (BioGRID) [PMID 22658674]; PI4KB (IntAct/BioGRID) [PMID 23572552, 26472760]; SHMT2 (BioGRID) [PMID 22658674]; TRIM25 (BioGRID) [PMID 29117863]; TRIM67 (BioGRID) [PMID 36215168]; TTC27 (BioGRID) [PMID 26344197].